AGR3 (Homo sapiens): relations recorded in MSigDB transcription factor motif sets

AGR3 has its expression controlled by CDX2; HAND1; HNF1A; HNF4A; TCF3.